# mediator complex

Organism: Candida parapsilosis CDC317
Source: Gene Ontology annotations
Aspect: cellular component
Evidence codes: IEA electronic annotation

A protein complex that interacts with the carboxy-terminal domain of the largest subunit of RNA polymerase II and plays an active role in transducing the signal from a transcription factor to the transcriptional machinery. The mediator complex is required for activation of transcription of most protein-coding genes, but can also act as a transcriptional corepressor. The Saccharomyces complex contains several identifiable subcomplexes: a head domain comprising Srb2, -4, and -5, Med6, -8, and -11, and Rox3 proteins; a middle domain comprising Med1, -4, and -7, Nut1 and -2, Cse2, Rgr1, Soh1, and Srb7 proteins; a tail consisting of Gal11p, Med2p, Pgd1p, and Sin4p; and a regulatory subcomplex comprising Ssn2, -3, and -8, and Srb8 proteins. Metazoan mediator complexes have similar modular structures and include homologs of yeast Srb and Med proteins.

Genes annotated directly: part of, IEA (15):
- SOH1 (Soh1p)
- MED18 (Med18p)
- MED14 (Med14p)
- MED8 (Med8p)
- MED4 (Med4p)
- MED10 (mediator complex subunit)
- MED17 (Med17p)
- CPAR2_404820 (mediator complex subunit)
- MED7 (mediator complex subunit)
- MED22 (Med22p)
- MED11 (Med11p)
- MED20 (Med20p)
- MED19 (Med19p)
- MED15 (Med15p)
- MED9 (Med9p)

Identifier: GO:0016592
Synonyms: L mediator complex; Srb-mediator complex
Parent terms: is a nuclear protein-containing complex
